Organism: Gallus gallus
Source: Gene Ontology annotations
Aspect: biological process
Evidence codes: IBA biological aspect of ancestor; IEA electronic annotation

Genes annotated directly (1):
- NR1H3 (nuclear receptor subfamily 1 group H member 3): involved in, IBA; IEA

Genes annotated directly: involved in, IEA (11):
SIRT1 CAV1 ABCG1 PLTP PTCH1 ABCA1 ABCG4 APOA1 EEPD1 ABCA3 ADIPOQ

GO term: positive regulation of cholesterol efflux
Any process that increases the frequency, rate or extent of cholesterol efflux. Cholesterol efflux is the directed movement of cholesterol, cholest-5-en-3-beta-ol, out of a cell or organelle.
Identifier: GO:0010875
Parent terms: is a regulation of cholesterol efflux; is a positive regulation of cholesterol transport
Regulates: positively regulates cholesterol efflux
